# taurine:sodium symporter activity

Organism: Macaca mulatta
Source: Gene Ontology annotations
Aspect: molecular function
Evidence codes: IBA biological aspect of ancestor; IEA electronic annotation

Enables the transfer of a solute or solutes from one side of a membrane to the other according to the reaction: taurine(out) + Na+(out) = taurine(in) + Na+(in).

Genes annotated directly (2):
- SLC6A11 (solute carrier family 6 member 11): enables, IEA
- SLC6A6 (solute carrier family 6 member 6): enables, IEA; IBA

Identifier: GO:0005369
Parent terms: is a organic acid:sodium symporter activity; is a taurine transmembrane transporter activity
